Organism: Danio rerio
Source: FishEnrichr library GO Biological Process GeneRIF Predicted zscore
Set type: genes predicted for the term from their co-expression with genes already linked to it

Genes (95):
cdkn1ca, gdf3, smyd5, mych, snai1a, hspb7, elavl1a, gdf9, prim1, foxi1, cenpw, gata6, cdk2, sec13, plrg1, vox, pcna, actn2b, zar1, mdm2, gemin2, apela, nppa, tnnt2a, metap2b,
gar1, ezh2, utp25, tpm4a, cdk1, cnot8, polr1d, id1, prmt6, eda, tomm22, rbm24a, dpy30, snu13b, lrrc39, porcnl, sae1, aurka, dkc1, uqcrb, gata5, pes1, gapdh, psenen, ncaph,
ruvbl2, eif4ebp3l, cdt1, larp7, esco2, etv4, fbl, mapk14a, ssrp1a, tdgf1, e2f1, hdac1, dhfr, ddx39ab, asb11, tbx16, cdc25b, nxt2, fgf3, dvl2, ccnd1, dtl, pou5f3, ptbp1a, sox19a,
ttk, unga, kri1, naa10, sox3, her7, eif1axb, avd, tor1, atp2b1a, snw1, ifi30a, lbr, nop10, rac1a, wdr18, ddx27, qkia, slc43a1a, ror2

Set: methionine biosynthetic process (GO:0009086)
